Organism: Homo sapiens
Source: miEAA, NPInter precursor

microRNAs (3):
hsa-mir-122, hsa-mir-29c, hsa-mir-421

microRNA set: RP11-145M9.4
